neuronal intestinal dysplasia type A
Homo sapiens, Rat Genome Database disease ontology annotations

An intestinal pseudo-obstruction that is characterized by congenital hypoplasia or aplasia of the sympathetic innervation of the intestine.

Identifier: DOID:0080679
Synonyms: NID A
Parent terms: is a intestinal pseudo-obstruction; is a Familial Visceral Neuropathy
Evidence codes: IAGP association of genotype and phenotype

Genes annotated directly (1):
- ERBB3 (erb-b2 receptor tyrosine kinase 3): IAGP from ClinVar; IAGP from OMIM; IAGP from ClinVar PMID:25741868
